Organism: Mus musculus
Source: Gene Ontology annotations
Aspect: biological process
Evidence codes: IBA biological aspect of ancestor; IEA electronic annotation; ISO sequence orthology; ISS sequence or structural similarity

Genes annotated directly (3):
- Cd14 (CD14 antigen): involved in, ISS; IEA; ISO
- Tlr1 (toll-like receptor 1): acts upstream of or within, ISO | involved in, ISS; IBA; ISO
- Tlr2 (toll-like receptor 2): acts upstream of or within, ISO | involved in, ISS; ISO

GO term: cellular response to triacyl bacterial lipopeptide
Any process that results in a change in state or activity of a cell (in terms of movement, secretion, enzyme production, gene expression, etc.) as a result of a triacylated bacterial lipopeptide stimulus.
Identifier: GO:0071727
Synonyms: cellular response to triacylated bacterial lipoprotein
Parent terms: is a cellular response to bacterial lipopeptide; is a response to triacyl bacterial lipopeptide
